Weill-Marchesani syndrome 2
Xenopus laevis, Alliance of Genome Resources disease annotations

A Weill-Marchesani syndrome that has material basis in heterozygous mutation in the FBN1 gene on chromosome 15q21.

Identifier: DOID:0061274
Synonyms: GEMMS; GEMSS Syndrome; Glaucoma, Ectopia, Microspherophakia, Stiff joints, Short stature syndrome; Glaucoma-Lens Ectopia-Microspherophakia-Stiffness-Shortness Syndrome; WEILL-MARCHESANI SYNDROME 2, DOMINANT; Weill Marchesani syndrome, autosomal dominant
Parent terms: is a Weill-Marchesani syndrome; is a autosomal dominant disease; is a glaucoma; is a arthropathy; is a Ectopia Lentis; is a Growth Disorders
Evidence codes: IEA electronic annotation

Associated genes (2):
- fbn1.S (fibrillin 1 S homeolog): implicated via orthology, IEA based on FBN1 (Hsa)
- fbn1.L (fibrillin 1 L homeolog): implicated via orthology, IEA based on FBN1 (Hsa)
